Organism: Homo sapiens
Source: miEAA, miRPathDB GO Biological process mature

microRNAs (2):
hsa-miR-106a-5p, hsa-miR-675-5p

microRNA set: connective tissue replacement involved in inflammatory response wound healing
